Gene list: P-body
Species: Homo sapiens
Database: Harmonizome dataset GO Cellular Component Annotations 2025
Link: http://amigo.geneontology.org/amigo/term/GO:0000932
Set type: cellular component
Association: gene-cellular component associations from curated gene annotations
Measurement: association by literature curation

Genes (84):
- NANOS2 (nanos C2HC-type zinc finger 2)
- DCP1B (decapping mRNA 1B)
- LSM1 (LSM1 homolog, mRNA degradation associated)
- ZC3H12D (zinc finger CCCH-type containing 12D)
- PATL1 (PAT1 homolog 1, processing body mRNA decay factor)
- NANOS3 (nanos C2HC-type zinc finger 3)
- AJUBA (ajuba LIM protein)
- POLR2G (RNA polymerase II subunit G)
- UBAP2 (ubiquitin associated protein 2)
- TRIM71 (tripartite motif containing 71)
- APOBEC3D (apolipoprotein B mRNA editing enzyme catalytic subunit 3D)
- IGF2BP2 (insulin like growth factor 2 mRNA binding protein 2)
- APOBEC3A_B (APOBEC3A and APOBEC3B deletion hybrid)
- APOBEC3H (apolipoprotein B mRNA editing enzyme catalytic subunit 3H)
- TOP1 (DNA topoisomerase I)
- LSM3 (LSM3 homolog, U6 small nuclear RNA and mRNA degradation associated)
- TNRC6A (trinucleotide repeat containing adaptor 6A)
- PNRC2 (proline rich nuclear receptor coactivator 2)
- APOBEC3F (apolipoprotein B mRNA editing enzyme catalytic subunit 3F)
- DIS3L2 (DIS3 like 3'-5' exoribonuclease 2)
- LIN28A (lin-28 RNA binding posttranscriptional regulator A)
- PSMC3 (proteasome 26S subunit, ATPase 3)
- MEX3A (mex-3 RNA binding family member A)
- CNOT9 (CCR4-NOT transcription complex subunit 9)
- LSM6 (LSM6 homolog, U6 small nuclear RNA and mRNA degradation associated)
- SQSTM1 (sequestosome 1)
- LSM14A (LSM14A mRNA processing body assembly factor)
- SAMD4B (sterile alpha motif domain containing 4B)
- DCPS (decapping enzyme, scavenger)
- DCP2 (decapping mRNA 2)
- AGO2 (argonaute RISC catalytic component 2)
- PATL2 (PAT1 homolog 2)
- LSM4 (LSM4 homolog, U6 small nuclear RNA and mRNA degradation associated)
- EDC4 (enhancer of mRNA decapping 4)
- NLRP4 (NLR family pyrin domain containing 4)
- BTBD2 (BTB domain containing 2)
- ZFP36L1 (ZFP36 like 1 zinc finger CCCH-type)
- TNRC6C (trinucleotide repeat containing adaptor 6C)
- ZFP36 (ZFP36 zinc finger CCCH-type)
- IGF2BP1 (insulin like growth factor 2 mRNA binding protein 1)
- YTHDF1 (YTH N6-methyladenosine RNA binding protein F1)
- DDX6 (DEAD-box helicase 6)
- APOBEC3B (apolipoprotein B mRNA editing enzyme catalytic subunit 3B)
- MEX3B (mex-3 RNA binding family member B)
- CNOT3 (CCR4-NOT transcription complex subunit 3)
- CNOT7 (CCR4-NOT transcription complex subunit 7)
- BTBD1 (BTB domain containing 1)
- LIMD1 (LIM domain containing 1)
- APOBEC3G (apolipoprotein B mRNA editing enzyme catalytic subunit 3G)
- C9orf72 (C9orf72-SMCR8 complex subunit)
- YTHDF2 (YTH N6-methyladenosine RNA binding protein F2)
- PUM1 (pumilio RNA binding family member 1)
- WTIP (WT1 interacting protein)
- NBDY (negative regulator of P-body association)
- CNOT1 (CCR4-NOT transcription complex subunit 1)
- CNOT2 (CCR4-NOT transcription complex subunit 2)
- IGF2BP3 (insulin like growth factor 2 mRNA binding protein 3)
- LSM2 (LSM2 homolog, U6 small nuclear RNA and mRNA degradation associated)
- AICDA (activation induced cytidine deaminase)
- DCP1A (decapping mRNA 1A)
- EIF4ENIF1 (eukaryotic translation initiation factor 4E nuclear import factor 1)
- PSMC2 (proteasome 26S subunit, ATPase 2)
- PSMA6 (proteasome 20S subunit alpha 6)
- GARRE1 (granule associated Rac and RHOG effector 1)
- SYNE1 (spectrin repeat containing nuclear envelope protein 1)
- EIF4E (eukaryotic translation initiation factor 4E)
- EDC3 (enhancer of mRNA decapping 3)
- RC3H1 (ring finger and CCCH-type domains 1)
- PAN3 (poly(A) specific ribonuclease subunit PAN3)
- CNOT8 (CCR4-NOT transcription complex subunit 8)
- PSMA2 (proteasome 20S subunit alpha 2)
- YTHDF3 (YTH N6-methyladenosine RNA binding protein F3)
- ZC3H12A (zinc finger CCCH-type containing 12A)
- PSMA4 (proteasome 20S subunit alpha 4)
- APOBEC3C (apolipoprotein B mRNA editing enzyme catalytic subunit 3C)
- FAM184A (family with sequence similarity 184 member A)
- TNRC6B (trinucleotide repeat containing adaptor 6B)
- SHFL (shiftless antiviral inhibitor of ribosomal frameshifting)
- MOV10 (Mov10 RNA helicase)
- PNRC1 (proline rich nuclear receptor coactivator 1)
- SAMD4A (sterile alpha motif domain containing 4A)
- CAPRIN1 (cell cycle associated protein 1)
- TRIM5 (tripartite motif containing 5)
- EIF4E2 (eukaryotic translation initiation factor 4E family member 2)
